microRNA set: sequestering of neurotransmitter (GO:0042137)
Species: Mus musculus
Database: miEAA, GO Annotations indirect mature

microRNAs (5):
- mmu-miR-1199-5p
- mmu-miR-1306-5p
- mmu-miR-17-5p
- mmu-miR-19b-3p
- mmu-miR-301b-3p
